Set: cellular response to amino acid starvation (GO:0034198)
Species: Drosophila melanogaster
Database: FlyEnrichr library GO Biological Process GeneRIF
Set type: genes linked to the term through PubMed papers that mention both

Genes (14):
- Sirt4 (Sirtuin 4)
- foxo (forkhead box, sub-group O)
- Gcn2 (Gcn2)
- NaCP60E (Na channel protein 60E)
- Akh (Adipokinetic hormone)
- PPP1R15 (Protein phosphatase 1 regulatory subunit 15)
- AMPKalpha (AMP-activated protein kinase alpha subunit)
- usp (ultraspiracle)
- Mitf (mitf)
- Wdr24 (WD repeat domain 24)
- Sirt1 (Sirtuin 1)
- Buffy (buffy)
- mTor (mechanistic Target of rapamycin)
- salt (salty dog)
